Organism: Gallus gallus
Source: Gene Ontology annotations
Aspect: biological process
Evidence codes: IEA electronic annotation

Genes annotated directly (1):
- NPR2 (natriuretic peptide receptor 2): involved in, IEA

Further genes annotated to more specific terms (1):
LHCGR

GO term: response to luteinizing hormone
Any process that results in a change in state or activity of a cell or an organism (in terms of movement, secretion, enzyme production, gene expression, etc.) as a result of a luteinizing hormone stimulus.
Identifier: GO:0034699
Synonyms: response to luteinizing hormone stimulus
Parent terms: is a response to gonadotropin; is a response to peptide hormone
Child terms with annotated genes: cellular response to luteinizing hormone stimulus (1)
